Organism: Dictyostelium discoideum
Source: Gene Ontology annotations
Aspect: molecular function
Evidence codes: IBA biological aspect of ancestor; IEA electronic annotation; ISS sequence or structural similarity

Genes annotated directly (2):
- alg3 (dolichyl-phosphate-mannose alpha-1,3-mannosyltransferase): enables, IEA; ISS; IBA
- DDB_G0279825 (hypothetical protein): enables, IBA

GO term: dol-P-Man:Man(5)GlcNAc(2)-PP-Dol alpha-1,3-mannosyltransferase activity
Catalysis of the reaction: an alpha-D-Man-(1->2)-alpha-D-Man-(1->2)-alpha-D-Man-(1->3)-[alpha-D-Man-(1->6)]-beta-D-Man-(1->4)-beta-D-GlcNAc-(1->4)-alpha-D-GlcNAc-diphospho-di-trans,poly-cis-dolichol + a di-trans,poly-cis-dolichyl beta-D-mannosyl phosphate = an alpha-D-Man-(1->2)-alpha-D-Man-(1->2)-alpha-D-Man-(1->3)-[alpha-D-Man-(1->3)-alpha-D-Man-(1->6)]-beta-D-Man-(1->4)-beta-D-GlcNAc-(1->4)-alpha-D-GlcNAc-diphospho-di-trans,poly-cis-dolichol + a di-trans,poly-cis-dolichyl phosphate + H+.
Identifier: GO:0052925
Parent terms: is a alpha-1,3-mannosyltransferase activity; is a GlcNAc(2)-PP-Dol mannosyltransferase activity
